# erythrocyte maturation

Organism: Gallus gallus
Source: Gene Ontology annotations
Aspect: biological process
Evidence codes: IEA electronic annotation

A developmental process, independent of morphogenetic (shape) change, that is required for an erythrocyte to attain its fully functional state.

Genes annotated directly (3):
- NEMP1 (nuclear envelope integral membrane protein 1): involved in, IEA
- HEATR3 (HEAT repeat containing 3): involved in, IEA
- BAP1 (BRCA1 associated protein 1): involved in, IEA

Further genes annotated to more specific terms (1):
- SERPINB10B (serpin peptidase inhibitor, clade B (ovalbumin), member 10 B)

Identifier: GO:0043249
Synonyms: RBC maturation; red blood cell maturation
Parent terms: is a cell maturation; part of erythrocyte development
Child terms with annotated genes: enucleate erythrocyte maturation (1); nucleate erythrocyte maturation (1)
